# mitotic G2 phase (GO:0000085)

Organism: Mus musculus
Source: miEAA, GO Annotations indirect mature

microRNAs (17):
- mmu-miR-1981-5p
- mmu-miR-3113-5p
- mmu-miR-150-5p
- mmu-miR-294-3p
- mmu-miR-5125
- mmu-miR-3087-3p
- mmu-miR-302a-3p
- mmu-miR-105
- mmu-miR-302d-3p
- mmu-miR-291a-3p
- mmu-miR-1971
- mmu-miR-3110-5p
- mmu-miR-5127
- mmu-miR-687
- mmu-miR-295-3p
- mmu-miR-302b-3p
- mmu-miR-3470b
